negative regulation of cell cycle phase transition
Homo sapiens, Harmonizome dataset GO Biological Process Annotations 2025

Any process that stops, prevents or reduces the frequency, rate or extent of cell cycle phase transition. (Gene Ontology, GO_1901988)

Link: http://amigo.geneontology.org/amigo/term/GO:1901988
Set type: biological process
Association: gene-biological process associations from curated gene annotations
Measurement: association by literature curation

Genes (13):
APBB1 APBB2 ATF5 GPR15LG MACROH2A1 PROC PTEN RGCC SOX2 SUSD2 TMSB4X ZFP36L1 ZFP36L2
